Abnormal middle ear morphology
Homo sapiens, Human Phenotype Ontology gene annotations

An abnormality of the morphology or structure of the middle ear.

Identifier: HP:0008609
Synonyms: Middle ear malformation; Morphological abnormality of the middle ear
Parent terms: is a Abnormality of the middle ear
Child terms with annotated genes: Otitis media (374); Abnormality of the middle ear ossicles (24); Cholesteatoma (13); Tympanosclerosis (1)
Further genes annotated only to more specific terms: 394

Genes with this phenotype in their diseases (5):
- EFTUD2 (elongation factor Tu GTP binding domain containing 2): Mandibulofacial dysostosis-microcephaly syndrome (ORPHA:79113, very frequent)
- EYA1 (EYA transcriptional coactivator and phosphatase 1): Branchiootic syndrome (ORPHA:52429, frequent)
- FRAS1 (Fraser extracellular matrix complex subunit 1): Fraser syndrome 1 (OMIM:219000)
- RAI1 (retinoic acid induced 1): Smith-Magenis syndrome (OMIM:182290, frequent)
- SIX1 (SIX homeobox 1): Branchiootic syndrome (ORPHA:52429, frequent)
